Organism: Homo sapiens
Source: Enrichr library Rummagene signatures
Set type: gene sets mined from supplementary tables of open-access papers
Resource: https://rummagene.com/

Labelled down (760):
NME2, THOP1, VAV2, DDIT4, ALKBH6, BMP2, FOXA1, PKP3, EMG1, DYNAP, DHCR7, SOAT1, MBD3, ELAC2, ADGRG6, RHOD, PRKD2, EFNA2, WNT10A, FANCE, TRIM35, TXNDC11, TMEM254, CSAD, TRMT1,
KRT23, ZBTB7B, GLIPR2, KRT7, SLC9A2, TPCN2, CBR1, SSH3, RRP7A, TRMU, KRT13, CLUH, NRBF2, ANTKMT, SERPINB9, DRC4, MCUR1, PTPRF, FBXL6, SLC3A2, SDR16C5, ANKRD16, MRPL49, IQANK1, FADS2,
CRABP2, CBS, CBLC, PDXK, SENP3, GRHL3, NQO1, ANKS6, CD14, SYTL5, STX3, RTF2, IL36A, TRIM26, BEND3, FOLR1, FRAS1, COQ4, POLRMT, RRP1, SRXN1, RRP7BP, SP5, GRHL2, EMP2,
MAL, SRGN, ANXA3, SNRPB2, RPS23, CHTF18, MUC1, PSENEN, NUDC, SERPINB13, AVPI1, SPRR2E, WARS1, TFAP2C, PMPCA, CRYBG2, CCL22, C1RL, FCER2, DCAF4, SF3B5, NPAS1, PLD2, TBL3, SPRYD4,
PTP4A1, SPG7, FAF2, ACOX3, RBX1, THEM6, EBI3, PAX5, MZT2B, CRNN, ASL, OAS1, RARG, MUC21, IMPDH1, LLGL2, KCNJ18, PACSIN3, HRH1, SH3PXD2B, COA3, ARFRP1, USP39, HPDL, ATAD3C,
NMU, IER5, RNF223, MISP, CELSR1, NFKB2, KDELR3, TNK1, RBM14-RBM4, GJB3, EFNA1, FAAP20, SPRR2G, HLA-DQA2, WDR90, NUBP2, FLAD1, MSX1, ADARB1, MTG2, DDIT3, LAMA5, FAM131C, HYKK, SLC39A1,
LRRN1, PTGES2, FBL, CLDN1, JUNB, PABPC1L, TNIP1, UQCC4, HOXC11, DUOX1, CMTM6, MSC, KIAA1191, KRT5, PLPP2, PYROXD2, USP43, SARS2, TMEM255A, ID1, UQCRH, CCDC120, ALPG, SOX21, AQP3,
EGR1, ZNF174, ERBB2, CARD10, SRD5A1, PARD6B, ATAD3B, GZMH, RNF121, IRAK2, RCC1, EPS8L2, HLA-DQA1, ENDOV, MX1, SLCO4A1, N4BP3, C1QTNF6, ARFIP2, NELFE, TMEM161A, PREB, GTF3C4, SLC25A3, SNF8,
KRTCAP2, GFER, ESRP2, PPAN, PMM1, FCHSD1, PWP2, CD68, ETF1, PPP1R13L, SEC61A1, EFTUD2, CCDC78, AP4M1, IRX5, CEBPZOS, EDC3, CEP72, MRNIP, SOX12, NIPSNAP1, RPL7L1, PTPA, SYS1, ALOX5AP,
FZD10, MRPS15, SERTAD4, VMP1, PHF23, B3GALT6, GRAMD1A, TGM3, GABRE, EYA4, MPLKIP, ZMAT2, FRAT2, RBM14, PROM2, GIPC3, SLC35B2, THAP11, ARL4D, IL1RN, EGFR, ACP2, ZC3H12A, H2AC25, FBF1,
XPO5, EXOSC2, SLC2A8, SLC27A4, TLCD3A, SKIL, DCAF4L1, JPT1, SEMA4F, RFC2, PLAAT1, KRT80, ENTR1, WDR4, AICDA, ORMDL2, ALPP, PLA2G4F, TICAM1, EPHB3, WDR62, MYORG, H2BC11, KRT8, PSMC5,
TRIM16, CLPTM1L, SYNGR2, LGALS3BP, CINP, PFKFB4, ZFP64, WDR3, CTPS1, CDK1, AK4, GIPC1, ULBP3, TRAF2, BATF3, WNT7B, PUF60, SQOR, PLEKHG6, SLC46A1, CNKSR1, RIPK4, CGAS, PLEKHG3, CCT3,
TRIM28, GEMIN4, ZNF428, TMEM45B, MRPL21, AP5S1, QPCTL, FERMT1, PPAN-P2RY11, APOBR, ITGA3, DPEP3, HEMK1, MROH6, RGL2, MAML3, RHOV, CD83, IRX4, S100A9, SAPCD2, TMEM79, ZNF7, MFAP2, ADCY3,
PPIF, MRPL57, KLK13, TM4SF1, ERAL1, H2BC13, HNRNPM, TNFAIP3, IGSF3, POLD2, PTPRU, EME2, LYPD3, BIRC3, TFAP2A, OAS3, FBXL8, BRD9, ULBP2, IL18, ELP6, SLC22A3, TMC4, MX2, IRF7,
NOP2, IGFBP2, MZT2A, ZNF506, IRAG2, LGALS7, MROH1, EIF3B, GTPBP3, WDR55, KCNJ12, TBC1D2, CD55, SIM2, PPIE, HERPUD1, PSMC4, CDCP1, COX7A2L, MCM2, KAZALD1, NCAPD2, ZNF735, ERCC2, ABHD5,
AMH, HIRA, SLC39A14, NRTN, MTMR14, KLK12, RAET1L, HEATR6, FOCAD, LYRM4, GPAT4, ASB13, RHBDD3, RPP25, SEMA3F, ATPSCKMT, LMNB1, SPTSSA, HSPA5, ANO7, TACR2, VSIG10, SNRNP25, CDCA5, PSMD5,
NPTX1, ANKRD13D, POLR2H, SRM, LYSET, CDH24, COL4A6, JOSD1, ITPR3, POLR2D, NPDC1, LONRF3, NIPAL1, SBNO2, TOMM40, LIF, STAC, POP7, SMPDL3B, MRPS16, CDK16, MACROD2, PC, ALPI, MPV17L2,
TRAP1, ADGRG1, SEC14L1, MLPH, GPC4, NECTIN4, LYZ, UQCRHL, IER3, ACP6, NME2P1, IL4I1, FGFBP1, PTK6, HNRNPAB, ZNF367, RNF40, SULT2B1, CEBPB, COL4A4, RBBP8NL, ESS2, RRP9, VARS1, PSMD6,
TKT, BTG3, H2AC20, NOC2L, UFC1, SYT12, ATAD3A, ADAM15, PANX2, IL1A, CDK3, LRRC14, KRTCAP3, NSUN5P2, ALG1L2, SLC16A3, TMEM40, DLL1, RAB11FIP1, MSLN, SRC, RNF144B, PLA2G4A, MAGI3, ARRDC1,
ROR2, ASB6, SACK1H, RHPN1, CDK10, EIF2B2, BUD23, DPP3, HIF1A, TADA3, WDR5, POLG, RACK1, PTPMT1, FRMD8P1, L3MBTL2, CHMP4C, CENPX, MTHFD1L, POLA2, SLX9, TACO1, SPRR3, MARK2, HOXA4,
RGS12, SMOC1, CDC42BPG, RPL39, TEDC1, FAM107B, FKBPL, PPCDC, SLC27A3, BYSL, TBC1D8, LRRC59, SLC33A2, IFI44L, PPP1R15B, SACK1G, ZSWIM4, TMPRSS11A, CCNL1, GTF2IRD1, GNG4, TUFT1, RMND5B, SINHCAF, NME1-NME2,
RUBCNL, DRG1, PRSS27, LYPD2, FTSJ3, AGTRAP, SOX13, RPL38, ACBD6, ZGPAT, RECQL5, GJB5, SERPINB1, SPRR2F, NODAL, NF2, PGP, ADH7, IL20RB, MED22, PHF19, ZNF205, KCTD15, CLCF1, SPTY2D1,
YJU2, IFRD1, LDLR, NOL6, LRFN1, POP1, RRS1, PODXL2, AHRR, TRPM4, SLC67A2, FRMD8, CSRNP1, BCL2L2, TTC22, ATG2A, PPM1G, EGR2, PPM1D, SQSTM1, CBX4, RCCD1, COX6C, ITPRIP, NDUFA2,
UCKL1, LIN7A, JMJD6, TIPRL, SLC22A5, RTEL1, RAET1E, MTG1, ZBTB32, HAUS7, SPRR2B, CCDC85C, LTA, AAR2, KIAA1671, FAAP100, TRIAP1, TSKU, MIX23, VIPR1, MTA1, MYO5C, TLE3, SPRR2A, SND1,
PLEKHN1, SLC25A17, AHCY, CPS1, MCAT, TUBB4B, STAT1, ALS2CL, WDR77, TCEAL1, SMIM22, TRMT10C, LTB4R2, JMJD4, ENDOU, CLPP, SERPINB3, MED24, VSIG10L, MYBL2, HCFC1, MYH9, PGC, IVL, ALG1,
FHIP1A, TRIM7, ZDHHC9, LGALS7B, RAET1G, GLIPR1, SLC2A14, BPIFB2, MRPL52, FAAP24, FOXP2, TGIF1, ZNF486, KLHL17, NFKBIE, SPOUT1, CFAP157, OVOL1, TFPT, ADORA2B, TMPRSS11E, RPL9, MANBAL, TNS4, RHCG,
SYTL1, PYURF, DCAF4L2, CCDC86, ARHGEF19, IPO4, TFAP4, BACE2, ZNF722, ZNHIT2, GOLT1A, CORO2A, GPR157, FUT2BP, SIK1, S100A8, LPIN3, MRPS12, CSNK1A1, PITX1, TNFRSF13B, GSDMC, NSUN5, SERPINB4, VDAC2,
PPP1R16A, CCDC51, ZNF679, SACK1F, RAB17, TNFRSF13C, TGM1, HOXB9, COASY, RAB42, FUT2, ACKR3, LSR, SCRIB, GRB2, ALDH3B2, SMIM10L1, GRWD1, PADI1, UBXN1, ULBP1, SLC2A3, EIF2B4, ARHGEF16, MINDY1,
HINFP, CECR2, MTCP1, RIC8A, KCNK1, TMEM184A, FKBP4, BCL6, CDT1, SLC39A11, MIDN, CD86, ARHGEF10L, KRT24, B4GALNT1, CXCL17, ARMC10, SPDEF, SPRR2D, TMPRSS11D, EFNA4, ZFP41, TRIM29, SH3GLB2, PIN4,
MRPS23, GJB6, DHX9, TMC5, SEC23B, TRIM16L, B4GALT1, ESR1, ZMYND19, CBR3, POLR3H, PPP1R26, RAB5A, AMDHD2, GULP1, MARS2, ATG101, FXYD3, WDR73, MANEAL, EPHX3, TMEM201, CDKN2A, SOWAHC, TMED3,
TIMM50, KIFC2, MST1R, GOLPH3, PIM3, EVPL, NTF4, GZMB, AK4P3, CYSRT1

Gene set: PMC6961210-mmc4.xlsx-Multitissue DOWN-Ensembl Gene ID
Study: PMC6961210
